Relations of Homo sapiens ANKRD16 in curated interaction databases, through Pathway Commons

ANKRD16 interacts with CD19 (BioGRID) [PMID 33961781]; GAMT (BioGRID) [PMID 33961781]; HRAS (BioGRID) [PMID 30655611]; RHOA (BioGRID) [PMID 33961781]; TOP3B (BioGRID) [PMID 35748872].